Transcription factor: CRX (cone-rod homeobox)
Species: Homo sapiens
Database: TransmiR v3, ChIP-seq

Level 1: binding at a predicted promoter (1):
- hsa-mir-4477a
